Trafficking: endocytosis: adaptin
Caenorhabditis elegans, WormCat

Genes (7):
apd-3, aps-3, dpy-23, aps-2, apa-2, apm-3, apb-3
